cell
Drosophila melanogaster, Alliance of Genome Resources curated wild-type expression

Anatomical structure that has as its parts a maximally connected cell compartment surrounded by a plasma membrane.

Identifier: FBbt:00007002
Parent terms: is a anatomical structure
Child terms with annotated genes: germline cell (2069); stem cell (492); syncytium (875); endocrine cell (92); somatic cell (3297)
Further genes annotated only to more specific terms: 4430

Genes expressed here (56):
- msl-1 (male-specific lethal 1): (embryonic stage, immunohistochemistry) PMID:10445033
- Traf4 (TNF-receptor-associated factor 4): (embryonic stage 5, immunohistochemistry) PMID:21986496
- Pal2 (Peptidyl-alpha-hydroxyglycine-alpha-amidating lyase 2): (adult stage, immunohistochemistry) PMID:15198673; (third instar larval stage, immunohistochemistry) PMID:15198673
- tub (tube): (embryonic stage 5, immunohistochemistry) PMID:14685264; (embryonic stage 4, immunohistochemistry) PMID:14685264
- lncRNA:roX1 (long non-coding RNA on the X 1): (embryonic stage, RNA in situ) PMID:10445033
- RYBP (Ring and YY1 Binding Protein): (embryonic stage, immunohistochemistry) PMID:18562658; (larval stage, immunohistochemistry) PMID:18562658
- Taldo (Transaldolase): (embryonic stage 5, immunohistochemistry) PMID:12459274; (embryonic stage 5, RNA in situ) PMID:12459274
- Pal1 (Peptidyl-alpha-hydroxyglycine-alpha-amidating lyase 1): (third instar larval stage, immunohistochemistry) PMID:15198673; (adult stage, immunohistochemistry) PMID:15198673
- RNaseZ (Ribonuclease Z): (embryonic stage 5, RNA in situ) PMID:23867108
- mod (modulo): (embryonic stage 5, immunohistochemistry) PMID:1425581
- Delta (delta): (embryonic stage 8, RNA in situ) PMID:1383233; (embryonic stage 7, RNA in situ) PMID:1383233
- Syx7 (Syntaxin 7): (third instar larval stage, immunohistochemistry) PMID:21562262
- Vap33 (VAMP-associated protein 33kDa): (third instar - cleared gut stage, immunohistochemistry) PMID:18555774; (pharate adult stage P11, immunohistochemistry) PMID:18555774; 41 more
- sr (stripe): (embryonic stage 15, in situ reporter) PMID:10949042
- Tlk (Tousled-like kinase): (embryonic stage 6, immunohistochemistry) PMID:14561777; (embryonic stage 7, immunohistochemistry) PMID:14561777; 2 more
- lark (lark): (embryonic stage 6, immunohistochemistry) PMID:10570470; (early extended germ band stage, immunohistochemistry) PMID:10570470; 7 more
- Rab5 (Rab5): (third instar larval stage, immunohistochemistry) PMID:21562262
- Sumo (Small ubiquitin like modifier): (embryonic stage, immunohistochemistry) PMID:11884525
- Adh (Alcohol dehydrogenase): (embryonic stage 5, RNA in situ) PMID:12622732
- CycE (Cyclin E): (embryonic stage 7, immunohistochemistry) PMID:11784102; (embryonic stage 5, immunohistochemistry) PMID:11784102; 1 more
- E2f2 (E2F transcription factor 2): (embryonic stage 7, RNA in situ) PMID:11748144; (embryonic stage 5, RNA in situ) PMID:11748144; 5 more
- His1:CG33864 (histone H1): (embryonic stage 5, immunohistochemistry) PMID:12454065
- Mt2 (Methyltransferase 2): (embryonic stage 4, in situ reporter) PMID:18183295; (blastoderm stage, in situ reporter) PMID:18183295; 5 more
- nanos (nanos): (embryonic stage 14, in situ reporter) PMID:10628987; (embryonic stage 13, in situ reporter) PMID:10628987
- Cenp-C (Centromeric protein-C): (embryonic stage 4, immunohistochemistry) PMID:17333235; (embryonic stage 5, immunohistochemistry) PMID:17333235
- Dref (DNA replication-related element factor): (gastrula stage, immunohistochemistry) PMID:10591997; (embryonic stage 10, immunohistochemistry) PMID:10591997; 11 more
- Moe (Moesin): (embryonic stage, in situ reporter) PMID:10769037
- shg (shotgun): (embryonic stage 13, immunohistochemistry) PMID:15028212
- msl-2 (male-specific lethal 2): (embryonic stage, immunohistochemistry) PMID:10445033
- Ndc80 (Ndc80): (embryonic stage 5, in situ reporter) PMID:17333235; (embryonic stage 4, protein expression) PMID:17333235; 2 more
- Myd88 (Myd88): (embryonic stage 5, immunohistochemistry) PMID:14685264; (embryonic stage 4, immunohistochemistry) PMID:14685264
- Su(var)3-7 (Suppressor of variegation 3-7): (embryonic stage 5, immunohistochemistry) PMID:12136016
- Fs(2)Ket (Female sterile (2) Ketel): (embryonic stage 4, RNA in situ) PMID:11102382; (embryonic stage 5, RNA in situ) PMID:11102382
- cpo (couch potato): (third instar larval stage, in situ reporter)
- Nuf2 (Nuf2): (embryonic stage 5, in situ reporter) PMID:17333235; (embryonic stage 5, protein expression) PMID:17333235; 2 more
- NUCB1 (Nucleobindin 1): (embryonic stage 4, immunohistochemistry) PMID:10446275; (embryonic stage 5, immunohistochemistry) PMID:10446275
- Rcc1 (Regulator of chromosome condensation 1): (embryonic stage 2, immunohistochemistry) PMID:15136144; (blastoderm stage, immunohistochemistry) PMID:15136144; 20 more
- Mtr1: (embryonic cycle 1, immunohistochemistry) PMID:10518555; (embryonic cycle 14, immunohistochemistry) PMID:10518555
- His3: (embryonic cycle 10, immunohistochemistry) PMID:12454065
- px (plexus): (embryonic stage 8, immunohistochemistry) PMID:10556047
- Spc25 (Spc25): (embryonic stage 5, in situ reporter) PMID:17333235; (embryonic stage 5, protein expression) PMID:17333235; 2 more
- cid (centromere identifier): (embryonic stage 4, in situ reporter) PMID:17333235; (embryonic stage, immunohistochemistry) PMID:15592865; 1 more
- CycA (Cyclin A): (embryonic stage, immunohistochemistry) PMID:10607563
- Taf3 (TBP-associated factor 3): (embryonic stage, immunohistochemistry) PMID:11438666
- nAChRbeta1 (nicotinic Acetylcholine Receptor beta1): (third instar larval stage, transcript expression) PMID:2624744; (adult stage, transcript expression) PMID:2624744; 41 more
- stg (string): (embryonic stage, immunohistochemistry) PMID:8756353
- vap (vacuolar peduncle): (embryonic stage 5, immunohistochemistry) PMID:10022880; (embryonic stage 6, immunohistochemistry) PMID:10022880
- Mis12 (Mis12): (embryonic stage 5, protein expression) PMID:17333235; (embryonic stage 5, in situ reporter) PMID:17333235; 2 more
- Apc2 (Adenomatous polyposis coli 2): (dorsal closure stage, immunohistochemistry) PMID:10473121; (embryonic stage 9, immunohistochemistry) PMID:10473121; 26 more
- gammaTub37C (gamma-Tubulin at 37C): (embryonic stage, immunohistochemistry) PMID:10613895
- dbe (dribble): (third instar larval stage, in situ reporter) PMID:11359931; (embryonic stage, protein expression) PMID:11359931; 2 more
- Rab7 (Rab7): (third instar larval stage, immunohistochemistry) PMID:21562262
- Pabp2 (Pabp2): (embryonic stage 5, immunohistochemistry) PMID:10481015
- Bub3 (Bub3): (embryonic stage 4, in situ reporter) PMID:17333235; (embryonic stage 5, protein expression) PMID:17333235; 2 more
- BEAF-32 (Boundary element-associated factor of 32kD): (embryonic stage 12, immunohistochemistry) PMID:10591997; (embryonic stage 9, immunohistochemistry) PMID:10591997; 11 more
- lncRNA:roX2 (long non-coding RNA on the X 2): (embryonic stage, RNA in situ) PMID:10445033
